# hamartoma

Organism: Caenorhabditis elegans
Source: Alliance of Genome Resources disease annotations
Evidence codes: IEA electronic annotation

A benign neoplasm characterized by disorganized tissue formed by a mixture of cells native to a particular anatomical location.

Associated genes (6):
- act-1 (Actin-1): implicated via orthology, IEA based on ACTB (Hsa)
- act-2 (Actin-2): implicated via orthology, IEA based on ACTB (Hsa)
- act-4 (Actin;Actin-4): implicated via orthology, IEA based on ACTB (Hsa)
- hmg-11 (HMG): implicated via orthology, IEA based on HMGA2 (Hsa)
- mif-1 (L-dopachrome isomerase): marker via orthology, IEA based on MIF (Hsa)
- sma-6 (Serine/threonine-protein kinase receptor sma-6): implicated via orthology, IEA based on BMPR1A (Hsa)

Further genes annotated to more specific terms (18):
age-1, akt-1, akt-2, ben-1, daf-18, dbl-1, ebp-1, ebp-2, ebp-3, fln-1, K03B8.6, let-363, rheb-1, sec-23, tbb-1, tbb-4, tra-1, ztf-14

Identifier: DOID:3462
Synonyms: hamartomas; hamartomatous polyp
Parent terms: is a benign neoplasm
Child terms with annotated genes: hamartoma syndrome (10); multiple benign circumferential skin creases on limbs (6); Pallister-Hall syndrome (2)
